Relations of Homo sapiens RPL22 in MSigDB transcription factor motif sets, through Pathway Commons

RPL22 has its expression controlled by HIF1A; KLF12; MYC; MYCN; SP1.